CES2 (Homo sapiens): relations recorded in curated interaction databases

CES2 interacts with ANKRD9 (BioGRID) [PMID 33961781]; APP (IntAct/BioGRID) [PMID 28514442, 33961781]; ARHGEF1 (BioGRID) [PMID 33961781]; BTF3L4 (BioGRID) [PMID 33961781]; CHMP1A (BioGRID) [PMID 33961781]; CRELD1 (BioGRID) [PMID 33961781]; EIF3J (BioGRID) [PMID 33961781]; FNDC5 (BioGRID) [PMID 33961781]; FYN (BioGRID) [PMID 33961781]; H2AC4 (IntAct/BioGRID) [PMID 30021884]; H2AC8 (IntAct/BioGRID) [PMID 30021884]; HIBADH (BioGRID) [PMID 33961781]; HNF4A (BIND) [PMID 14988562]; KLHDC4 (BioGRID) [PMID 33961781]; MAX (BIND) [PMID 12808131]; PI4K2A (BioGRID) [PMID 33961781]; PKN2 (BioGRID) [PMID 33961781]; PNMA8A (BioGRID) [PMID 33961781]; PPP1R12A (BioGRID) [PMID 33961781]; PUS7 (BioGRID) [PMID 33961781]; RPRD1A (BioGRID) [PMID 35831314]; RTF2 (BioGRID) [PMID 33961781]; SCYL1 (BioGRID) [PMID 33961781]; SERPINF2 (BioGRID) [PMID 33961781]; SLC22A4 (BioGRID) [PMID 33961781].
CES2 interacts with SNTG1 (BioGRID) [PMID 33961781]; STIM1 (BioGRID) [PMID 33961781]; STK24 (BioGRID) [PMID 33961781]; STK26 (BioGRID) [PMID 33961781]; THUMPD1 (BioGRID) [PMID 35831314]; TP63 (BIND) [PMID 15856012]; TP73 (BIND) [PMID 15856012]; TRIP10 (BioGRID) [PMID 33961781]; ZRANB1 (BioGRID) [PMID 35944360].